# spr-3 (Suppressor of presenilin protein 3)

Organism: Caenorhabditis elegans
Source: TFLink, small- and large-scale evidence

Targets (15):
mog-4, serp-1.1, cyc-2.1, set-21, rpl-7A, rpl-18A, vig-1, rpl-35, rps-19, hsr-9, tasp-1, ints-4, rpl-3, iff-2, bet-2
